Organism: Caenorhabditis elegans
Source: WormEnrichr library GO Biological Process AutoRIF Predicted zscore
Set type: genes predicted for the term from their co-expression with genes already linked to it

Genes (199):
gpa-14, npr-2, Y41D4B.1, npr-25, srw-10, acr-2, snn-1, T27A10.2, npr-18, prhg-1, gbb-2, sra-12, Y67D8C.23, flp-5, kcnl-1, T13A10.2, unc-77, ckr-1, nmr-2, K09E4.4, npr-7, flp-15, snet-1, ssr-2, glb-25,
nssp-30, snt-3, npr-43, sre-23, rbf-1, nlp-14, eat-4, W05E10.5, lgc-57, nlp-99, dmsr-3, unc-25, seb-3, srw-71, apt-9, lgc-30, scd-2, npr-16, C34B4.3, gnrr-5, tmem-132, oig-5, npr-29, egl-21, pghm-1,
mec-7, ida-1, osm-1, DH11.5, sul-2, nanp-1, Y106G6G.2, F20D6.8, nlp-13, irk-1, ins-17, ttr-39, mgl-3, dmsr-8, nssp-52, frpr-18, VM106R.1, cab-1, npr-27, mps-1, glb-24, T10G3.8, F46B6.9, qui-1, twk-48,
pll-1, arrd-6, trp-4, lite-1, arcp-1, nlp-18, glr-5, flp-12, nlp-50, jnk-1, sue-1, kvs-2, kvs-3, mtd-1, tbc-8, cha-1, flp-1, cwp-5, F54G2.1, mec-18, F37A4.6, glb-23, kvs-1, lron-6, mod-5,
R02D5.6, unc-79, T04A8.18, frpr-3, F02C12.2, nlp-10, Y54G2A.21, pdf-1, dgk-5, sbt-1, ZC443.4, Y53F4B.12, glc-3, nlp-21, flp-2, T09B9.3, nlp-64, nca-2, mfsd-6, srx-2, F58H1.7, cal-4, T28D6.5, dmsr-5, lgc-56,
capa-1, K11H12.9, madd-4, K02F2.5, acy-2, gpr-158, C03H5.6, tkr-2, B0361.4, lgc-38, gcy-18, sphr-1, egl-36, F10E7.9, F20A1.4, mec-9, rga-6, kcnl-4, C03E10.3, dmsr-6, F54C9.7, lgc-58, R10F2.5, lron-5, gar-2,
cdka-1, ser-2, kcnl-3, flp-19, tyra-3, pdfr-1, snt-4, ncx-4, npr-10, T02D1.4, egl-47, zig-5, daf-37, ilcr-1, osm-3, exp-2, flp-9, frpr-2, dop-2, nmr-1, glb-4, ser-3, drn-1, ZK1307.7, trk-1,
hecw-1, glb-3, cho-1, ser-7, dct-15, crf-1, pgal-1, lron-4, Y37E11AL.1, twk-17, T04C9.1, nssp-80, nlp-8, clh-2, nssp-61, nrx-1, str-38, jip-1, ZK54.3, dop-5, R13H7.2, srsy-2, nrsn-1, droe-4

Set: aspartate family amino acid biosynthetic process (GO:0009067)
